Organism: Homo sapiens
Source: Probes & Drugs

Targets (4):
- CYP2D6 (cytochrome P450 family 2 subfamily D member 6 (gene/pseudogene)): biochemical pActivity 5.06
- ERVW-4 (endogenous retrovirus group W member 4): biochemical pActivity 10.7
- CYP3A4 (cytochrome P450 family 3 subfamily A member 4): biochemical pActivity 7.4
- CYP2C9 (cytochrome P450 family 2 subfamily C member 9): biochemical pActivity 4.52

Compound: PD080805
